# Endosome to Melanosome Transport (GO:0035646)

Organism: Homo sapiens
Source: Enrichr library GO Biological Process 2026
Set type: genes annotated to a Gene Ontology biological process
Resource: http://www.geneontology.org/

Genes (9):
- BLOC1S6 (biogenesis of lysosomal organelles complex 1 subunit 6)
- AP3D1 (adaptor related protein complex 3 subunit delta 1)
- AP1G1 (adaptor related protein complex 1 subunit gamma 1)
- CD63 (CD63 molecule)
- RAB32 (RAB32, member RAS oncogene family)
- RAB38 (RAB38, member RAS oncogene family)
- AP1M1 (adaptor related protein complex 1 subunit mu 1)
- BLOC1S3 (biogenesis of lysosomal organelles complex 1 subunit 3)
- BLOC1S5 (biogenesis of lysosomal organelles complex 1 subunit 5)
